Organism: Homo sapiens
Source: miEAA, miRPathDB GO Biological process mature

microRNAs (10):
hsa-miR-101-3p, hsa-miR-125a-5p, hsa-miR-133b, hsa-miR-143-3p, hsa-miR-144-3p, hsa-miR-224-5p, hsa-miR-29a-3p, hsa-miR-29b-3p, hsa-miR-29c-3p, hsa-miR-582-5p

microRNA set: positive regulation of lamellipodium organization
